# Epimastigote

Organism: Homo sapiens
Source: Enrichr library Jensen TISSUES
Set type: genes or proteins expressed in a tissue or cell type
Resource: http://tissues.jensenlab.org/

Genes (23):
C3, CALM1, CALM2, CALM3, COL27A1, DECR1, DGKQ, ENTPD2, FDFT1, LGALS3BP, ME1, ME2, ME3, MT-CYB, PPA1, TAT, TCN2, TEX28P1, TEX28P2, TNFRSF10C, TPI1, TRIM33, WDTC1
